Gene set: PMC8037234 F5
Species: Homo sapiens
Database: Enrichr library PFOCR Pathways 2023
Study: PMC8037234
Set type: genes read from a pathway figure of a published paper
Resource: https://pfocr.wikipathways.org/

Genes (15):
CD40, TRAF2, TRAF6, UBE2V1, NFKB2, UBE2N, NLK, CYLD, LTBR, TRAF5, TRAF3, TRADD, BCR, RELB, TNF
